Organism: Drosophila melanogaster
Source: FlyBase phenotype annotations (phenotypic class, or the anatomical structure affected)

Genes whose perturbation gives this phenotype (10):
- htl (heartless): htl<AB42> PMID:23111653
- jumu (jumeau): jumu<06439> PMID:22814603; jumu<2.12> PMID:22814603
- LanB1 (LanB1): LanB1<S0733> PMID:24935095
- Lmpt (Limpet): Lmpt<KO> (embryonic stage) PMID:35500437; Lmpt<KO> (decreased number, embryonic stage) PMID:35500437
- polo (polo): polo<S025604> PMID:22814603; polo<S132408> PMID:22814603
- prc (pericardin): prc<MB03017> (embryonic stage 17) PMID:23874219; prc<MB03017> (third instar larval stage) PMID:29685999; prc<3-548> (third instar larval stage) PMID:29685999; 1 more
- sd (scalloped): sd<9> PMID:18987343
- Set1 (SET domain containing 1): Set1<G5> (embryonic stage) PMID:40172069; Set1<G12> (embryonic stage) PMID:40172069
- trr (trithorax-related): trr<C2375X> (embryonic stage) PMID:40172069; trr<B> (embryonic stage) PMID:40172069
- trx (trithorax): trx<E2> (embryonic stage) PMID:40172069

Phenotype: larval cardial cell
Cell that is part of the wall of the dorsal vessel of the late embryo or larva. It connects to a contralateral partner cardial cell dorsally and ventrally, via adhesive junctional domains, leaving a medial lumen (Medioni et al., 2008; Lehmacher et al., 2012). There are 104 of these cells per dorsal vessel (Lehmacher et al., 2012).
Identifier: FBbt:00007320
Synonyms: embryonic/larval cardial cell; embryonic/larval cardiomyocyte
Parent terms: is a cardial cell; part of embryonic/larval dorsal vessel
